Organism: Homo sapiens
Source: GenCC gene-disease validity submissions

Genes (1):
- CACNA2D2 (calcium voltage-gated channel auxiliary subunit alpha2delta 2): strong (autosomal recessive, Ambry Genetics); strong (autosomal recessive, Labcorp Genetics (formerly Invitae)) PMID:11487633 PMID:23339110

Disease: cerebellar atrophy with seizures and variable developmental delay
Identifier: MONDO:0032788
